29079676
Gallus gallus, miEAA, miRBase Pubmed precursor

microRNAs (135):
gga-mir-9b-2, gga-mir-12250, gga-mir-12241, gga-mir-12272, gga-mir-12258, gga-mir-12234, gga-mir-12235, gga-mir-12231, gga-mir-12270, gga-mir-12283, gga-mir-2184b, gga-mir-214b, gga-mir-12216, gga-mir-12281, gga-mir-12223, gga-mir-122b-1, gga-mir-12294, gga-mir-12221-2, gga-mir-12257, gga-mir-12229, gga-mir-12254, gga-mir-2985-2, gga-mir-1763b, gga-mir-1388b, gga-mir-182,
gga-mir-12259, gga-mir-12285, gga-mir-184b, gga-mir-1784b, gga-mir-12261, gga-mir-1388a, gga-mir-145, gga-mir-190b, gga-mir-12256, gga-mir-12278, gga-mir-191, gga-mir-12266-2, gga-mir-12266-3, gga-mir-12264, gga-mir-12220, gga-mir-12212, gga-mir-12215, gga-mir-12291, gga-mir-9b-1, gga-mir-12266-1, gga-mir-12262, gga-mir-12213, gga-mir-12230, gga-mir-12253, gga-mir-12209,
gga-mir-12252, gga-mir-12284, gga-mir-10585, gga-mir-129-3, gga-mir-12277, gga-mir-12290, gga-mir-212, gga-mir-12275, gga-mir-12263, gga-mir-12251, gga-mir-12210, gga-mir-210b, gga-mir-425, gga-mir-132a, gga-mir-12260, gga-mir-12232, gga-mir-122b-2, gga-let-7l-1, gga-mir-12287, gga-mir-12246, gga-mir-12279, gga-mir-12227, gga-mir-12271, gga-mir-12228, gga-mir-12233,
gga-mir-129-1, gga-mir-12295, gga-mir-2985-1, gga-mir-12211, gga-mir-12265, gga-mir-12269, gga-mir-12268, gga-mir-363, gga-mir-205c, gga-mir-12247-1, gga-mir-12242, gga-mir-12207, gga-mir-12276, gga-mir-12255, gga-mir-449d, gga-mir-12244, gga-mir-12219, gga-mir-12267, gga-let-7l-2, gga-mir-726, gga-mir-12289-1, gga-mir-12240, gga-mir-2984, gga-mir-12238, gga-mir-210a,
gga-mir-12217, gga-mir-12239, gga-mir-129-2, gga-mir-12286, gga-mir-12214, gga-mir-12224, gga-mir-12293, gga-mir-12243, gga-mir-2184a, gga-mir-12249, gga-mir-132c, gga-mir-12245, gga-mir-338, gga-mir-12273, gga-mir-12208, gga-mir-12288, gga-mir-12289-2, gga-mir-12226, gga-mir-12221-1, gga-mir-143, gga-mir-10c, gga-mir-12236, gga-mir-12225, gga-mir-148b, gga-mir-12280,
gga-mir-96, gga-mir-12237, gga-mir-12292, gga-mir-12218, gga-mir-12282, gga-mir-12222, gga-mir-132b, gga-mir-12247-2, gga-mir-12248, gga-mir-12274
